# Oxct1

Organism: Mus musculus
Source: miEAA, NPInter mature

microRNAs (10):
- mmu-miR-188-3p
- mmu-miR-3473a
- mmu-miR-501-3p
- mmu-miR-873a-5p
- mmu-miR-684
- mmu-miR-185-5p
- mmu-miR-151-3p
- mmu-miR-882
- mmu-miR-706
- mmu-miR-33-3p
